Organism: Mus musculus
Source: ChIP-Atlas target genes
Method: ChIP-seq peaks within 1 kb of the transcription start site, averaged over public experiments; at most 1,000 genes are listed

Genes ranked by mean peak score (14):
- Sspn (sarcospan)
- Oasl1 (2'-5' oligoadenylate synthetase-like 1)
- Fzd1 (frizzled class receptor 1)
- Drc7 (dynein regulatory complex subunit 7)
- Pald1 (phosphatase domain containing, paladin 1)
- Asmt (acetylserotonin O-methyltransferase)
- Tnrc18 (trinucleotide repeat containing 18)
- Pgk1 (phosphoglycerate kinase 1)
- Usp13 (ubiquitin specific peptidase 13 (isopeptidase T-3))
- Fzd2 (frizzled class receptor 2)
- Flywch1 (FLYWCH-type zinc finger 1)
- Zfp791 (zinc finger protein 791)
- Gm10406 (predicted gene 10406)
- Ctdsp2 (CTD small phosphatase 2)

Factor: Zfp708 (zinc finger protein 708)
